Gene set: Pulmonary Infiltrate
Species: Homo sapiens
Database: Enrichr library DisGeNET
Set type: genes associated with a disease
Resource: https://www.disgenet.org

Genes (18):
APOE BCL10 BIRC3 CAV1 CCN2 CCR6 CTLA4 FOXP1 HLA-DPB1 HLA-DRB1 IGH IRF5 MALT1 PDGFRA PRTN3 PTPN22 TSC1 TSC2
